Phenotype: decreased cellular lysophosphatidylcholine level
Species: Schizosaccharomyces pombe
Database: PomBase single-locus phenotype annotations
Description: A cell phenotype observed in the vegetative growth phase of the life cycle in which the amount of lysophosphatidylcholine measured in a cell is lower than normal.
Identifier: FYPO:0005591
Synonyms: decreased cellular lysophosphatidylcholine level during vegetative growth; reduced cellular lysophosphatidylcholine level
Parent terms: is a decreased level of substance in cell during vegetative growth

Genes whose perturbation gives this phenotype (1):
- mga2 (IPT/TIG ankyrin repeat-containing transcription regulator): mga2delta (deletion, Substance quantification) PMID:27053105
